MIC12 (Saccharomyces cerevisiae): relations recorded in curated interaction databases

MIC12 interacts with CCR4 (BioGRID) [PMID 29158339]; COX17 (BioGRID) [PMID 25918166]; MIC10 (IntAct/BioGRID) [PMID 21944719, 21987634, 22009199, 22114354, 24714493]; NAB2 (BioGRID) [PMID 19840948]; NDE1 (BioGRID) [PMID 21987634]; PHB2 (BioGRID) [PMID 21987634]; SLF1 (BioGRID) [PMID 22271760].
MIC12 is in a complex with MIC10 (IntAct) [PMID 14681455, 21944719, 21987634, 22009199, 25918844].